mRNA 3'-UTR binding
Candida parapsilosis CDC317, Gene Ontology annotations

Binding to a 3' untranslated region of an mRNA molecule.

Identifier: GO:0003730
Synonyms: mRNA 3' UTR binding
Parent terms: is a mRNA binding
Child terms with annotated genes: mRNA 3'-UTR AU-rich region binding (1)
Aspect: molecular function
Evidence codes: IEA electronic annotation

Genes annotated directly (2):
- CPAR2_403330 (uncharacterized protein): enables, IEA
- CPAR2_600900 (uncharacterized protein): enables, IEA
